Organism: Schizosaccharomyces pombe
Source: Gene Ontology annotations
Aspect: cellular component
Evidence codes: IDA direct assay; IEA electronic annotation

Genes annotated directly (2):
- ssb1 (DNA replication factor A subunit Ssb1): is active in, IDA PMID:28806726
- rad4 (BRCT domain protein Rad4): located in, IEA

Further genes annotated to more specific terms (61):
- ast1 (XP-G family protein ast1)
- brc1 (BRCT domain protein Brc1)
- cdc23 (MCM-associated protein Mcm10)
- cdc24 (DNA replication protein Cdc24)
- chk1 (protein kinase Chk1)
- chl1 (ATP-dependent DNA helicase Chl1)
- crb2 (DNA repair protein)
- ctp1 (CtIP family endonuclease)
- dbl1 (protein Dbl1)
- dbl2 (DNA recombination protein Dbl2)
- dbl3 (uncharacterized protein)
- dbl4 (ubiquitin-protein ligase)
- dbl5 (ubiquitin-protein ligase E3 Dbl5)
- dbl6 (protein Dbl6)
- dbl7 (protein dbl7)
- dbl8 (ATP-dependent RNA helicase Dbl8)
- ddb1 (protein Ddb1)
- dna2 (DNA replication endonuclease-helicase Dna2)
- eso1 (mitotic cohesin N-acetyltransferase/DNA polymerase eta Eso1 fusion protein)
- exo1 (exonuclease I Exo1)
- fml1 (ATP-dependent 3' to 5' DNA helicase)
- hrq1 (RecQ type DNA helicase Hrq1)
- htb1 (histone H2B Htb1)
- hus1 (checkpoint clamp complex protein Hus1)
- mdb1 (BRCT domain protein Mdb1)
- mre11 (Mre11 nuclease)
- msh3 (DNA mismatch repair protein)
- mst1 (histone acetyltransferase, KAT5 family Mst1)
- nbs1 (Mre11 complex BRCT domain subunit Nbs1)
- pcn1 (DNA polymerase delta processivity factor)
- pfh1 (DNA repair and recombination protein)
- pku70 (Ku domain protein Pku70)
- pli1 (SUMO E3 ligase Pli1)
- pol1 (DNA-directed DNA polymerase alpha catalytic subunit POL1)
- rad1 (checkpoint clamp complex protein Rad1)
- rad17 (RFC-like checkpoint protein Rad17)
- rad2 (FEN-1 endonuclease Rad2)
- rad50 (DNA repair protein Rad50)
- rad51 (RecA family recombinase RAD51)
- rad52 (DNA recombination mediator Rad52 (previously Rad22))
- rad54 (DNA repair protein)
- rad55 (DNA recombination mediator, RecA family ATPase Rad55/Rhp55)
- rad57 (DNA recombination mediator, RecA family ATPase Rad57/Rhp57)
- rad8 (ATP-dependent chromatin remodeller/ubiquitin-protein ligase E3 Rad8)
- rad9 (checkpoint clamp complex protein Rad9)
- rec12 (DNA topoisomerase type II (DSB-forming) Rec12/Spo11)
- rev1 (deoxycytidyl transferase Rev1)
- rfp1 (SUMO-targeted ubiquitin-protein ligase subunit Rfp1)
- rqh1 (RecQ type DNA helicase Rqh1)
- rrp1 (ATP-dependent DNA helicase)
- rti1 (DNA repair and recombination protein)
- sad1 (protein Sad1)
- saw1 (DNA recombination protein Saw1)
- sfr1 (DNA recombination mediator Sfr1)
- smc6 (Smc5-6 complex SMC P-loop ATPase subunit Smc6)
- ssb2 (single-stranded DNA-binding protein Ssb2)
- ssb3 (DNA replication factor A subunit Ssb3)
- swi10 (DNA repair endonuclease non-catalytic (ERCC1) subunit Swi10)
- top3 (DNA topoisomerase III)
- uap2 (U2 snRNP-associated protein Uap2)
- wdr70 (WD repeat-containing protein)

GO term: site of DNA damage
A region of a chromosome at which DNA damage has occurred. DNA damage signaling and repair proteins accumulate at the lesion to respond to the damage and repair the DNA to form a continuous DNA helix.
Identifier: GO:0090734
Parent terms: is a cellular anatomical structure; part of chromosome
Child terms with annotated genes: site of double-strand break (63)
